PD231216
Homo sapiens, Probes & Drugs

Targets (5):
- RORC (RAR related orphan receptor C): biochemical pActivity 4.6
- LMNA (lamin A/C): biochemical pActivity 5.15
- GLA (galactosidase alpha): biochemical pActivity 5.35
- ALDH1A1 (aldehyde dehydrogenase 1 family member A1): biochemical pActivity 4.6
- MAPK1 (mitogen-activated protein kinase 1): biochemical pActivity 4.7
